# Elevated hepatic transaminase

Organism: Homo sapiens
Source: DisGeNET, all sources
Class: Finding

Score 0.1 to 0.3 (212):
ACADM, ACADVL, ACOX1, ADAR, ADK, AGL, JAG1, AHCY, ALAS2, ALDOB, SLC25A4, ATM, ATP6AP1, ATP7B, ATRX, BCS1L, BMP2, BRCA1, BRCA2, SLC25A20, CAV1, CBS, CD19, MS4A1, CD81,
CDKN2A, CFTR, CPT1A, CPT2, CR2, CYC1, DAXX, DDOST, DGUOK, DLD, DMD, TYMP, ERCC4, F5, FAH, FBP1, FLT1, FOS, G6PC1, SLC37A4, GNAS, GPC1, GPD1, GPR35, GYS2,
HADHA, HADHB, HADH, HBB, CFH, HFE, HLA-B, HLA-DQA1, HLA-DQB1, HMGCL, HNF4A, HSD17B4, CFI, SP110, JAK2, KRAS, LBR, LHX1, SMAD4, MARS1, CD46, MPV17, MST1, MVK, MYH9,
NFKB1, NFKB2, NOS3, PEX6, PEX13, ATP8B1, PGM1, ABCB4, PHKA2, PHKG2, SERPINA1, PMM2, POLD1, POLG, PPARG, PRKCD, PRSS1, PSMB4, PSMB8, PSMB9, PEX19, ABCD3, PYGL, RAG1, RAG2,
SDHD, SLC22A5, SPINK1, AKR1D1, SRP54, TCF4, HNF1A, HNF1B, TFAM, TFR2, TP53, TYR, SLC35A2, UQCRC2, ALMS1, OFD1, TNFSF12, DPM1, DPM2, SLC7A7, NRXN1, CYP7B1, EIF2AK3, KIF23, KIAA0586,
NR1H4, GNE, SLC25A13, SLC25A15, IKZF1, COG5, RNASEH2A, AGPAT2, CORIN, MRPL3, POLG2, TREX1, CTRC, COG2, DOLK, PALLD, VPS13A, RPGRIP1L, TNFRSF13B, AMACR, COG4, SAMHD1, CNTNAP2, TOR1AIP1, IFT172,
VPS33B, BSCL2, GNMT, ACAD9, ICOS, RRM2B, FOXP3, MRPS16, ABHD5, SBDS, SAR1B, GLRX5, POMP, DCDC2, LARS1, NBAS, LIPT1, ADA2, DPM3, TRMT10C, STEAP3, ASXL2, SLC30A10, TRMU, NGLY1,
TMEM165, INPP5E, TWNK, PNPLA2, WDR35, CC2D2A, HAMP, TRAPPC11, VIPAS39, IFIH1, MRPL44, RNASEH2B, SRD5A3, PALB2, CSPP1, DHDDS, HSD3B7, CLPB, RNASEH2C, VMA22, COG8, TMEM67, COG7, TNFRSF13C, MICOS13,
TANGO2, DNAJC19, DNAJC21, VMA12, HJV, CFAP418, ACSF3, STOX1, CAVIN1, ALG11, OCLN, HELLPAR

UMLS: C1848701
